microRNA set: chrX 151912346 151913321
Species: Mus musculus
Database: miEAA, miRBase Cluster precursor

microRNAs (2):
- mmu-mir-98
- mmu-let-7f-2
